# Breast Phyllodes Tumor

Organism: Homo sapiens
Source: Harmonizome dataset DisGeNET Gene-Disease Associations
Set type: disease
Association: gene-disease associations curated from genetic association studies
Measurement: genetic association by data aggregation from genome-wide association and other genetic association studies

Genes (7):
ACTB BCS1L EGFR MKI67 TERT TP53 ZNF469

Link: https://www.disgenet.org/browser/0/1/0/C0238031
